Compound: trihexyphenidyl
Species: Homo sapiens
Database: DrugCentral

Targets (7):
- CHRM4 (cholinergic receptor muscarinic 4): pIC50 8.17; gpcr
- CHRM3 (cholinergic receptor muscarinic 3): pIC50 7.58; gpcr
- CHRM2 (cholinergic receptor muscarinic 2): pIC50 7.73; gpcr
- CHRM5 (cholinergic receptor muscarinic 5): pIC50 7.99; gpcr
- CYP2D6 (cytochrome P450 family 2 subfamily D member 6 (gene/pseudogene)): pIC50 5.611; enzyme
- SIGMAR1 (sigma receptor chaperone 1): pKi 7.347; membrane receptor
- CHRM1 (cholinergic receptor muscarinic 1): antagonist; mechanism of action; pIC50 8.89; gpcr
